# NONHSAG049104

Organism: Homo sapiens
Source: miEAA, NPInter mature

microRNAs (6):
hsa-miR-223-3p, hsa-miR-331-3p, hsa-miR-874-3p, hsa-miR-296-3p, hsa-miR-339-5p, hsa-miR-744-3p
